# PMC7481169-277 2020 4194 MOESM7 ESM.xlsx-RUNX1 R174L-Unnamed 1 RUNX1

Organism: Homo sapiens
Source: Enrichr library Rummagene transcription factors
Set type: gene sets mined from supplementary tables of open-access papers
Resource: https://rummagene.com/

Genes (632):
ABCA13 ABCA2 ABCA3 ABCB4 ABCC5 ABCD2 ACOD1 ADAM33 ADAMTS3 ADCY8 ADGRA1 ADGRA3 ADGRL4 ADRB2 ADTRP AFF3 AGTR1 AIF1 AKR1B1 AKR1C1 AKR1C2 AKR1C3 AKR1C4 ALAS1 ALDH3B1
ALOX12 AMIGO2 AMPD3 ANGPT1 ANKRD22 APOC2 APP ARFGEF3 ARHGAP32 ARHGEF11 ARHGEF3 ARNT2 ARRDC4 ASPDH ASPRV1 ATP1B1 ATP1B2 ATRN AVIL AXL B4GALT2 BCL2 BCL2A1 BCL3 BEX4
BPIFC BRME1 C1S CABP5 CACNA1G CACNB4 CALB2 CALN1 CAMK2D CAMSAP2 CARD6 CAV1 CCL22 CCL24 CCL5 CCN1 CCR5 CD14 CD177 CD19 CD226 CD2AP CD302 CD38 CD80
CD81 CD96 CDH1 CDHR3 CEACAM1 CEACAM5 CEACAM6 CEACAM7 CELA3A CELA3B CEMIP CES1 CES1P1 CHRM4 CHST3 CLEC7A CLU CMKLR1 CNGA1 CNIH2 CNN3 CNTNAP5 CPNE2 CPNE5 CRHBP
CRY2 CRYGS CSF1R CSF3R CSTA CTDSP1 CTSS CTTNBP2NL CXCL1 CXCL10 CXCL2 CXCL3 CXCR2 CYP39A1 CYP4A11 CYP4A22 CYP4V2 CYSLTR1 CYTL1 DAB2 DACH1 DAGLB DDAH1 DDX60 DENND5B
DEPDC1B DES DGAT1 DGAT2 DLGAP2 DMKN DMRT3 DMRTA2 DMWD DNAJC5G DOCK1 DOCK7 DPEP2 DPP4 DRC1 DUS4L DVL2 EBI3 EDN1 EFCAB9 ELANE ELFN1 ELOVL7 EOMES EPPIN
EPPIN-WFDC6 EPX ERMAP ERVFRD-1 ESR1 ESRP2 EXOG F13A1 F7 FABP2 FABP4 FADS6 FAM20C FANCB FAR2 FBP1 FBXL5 FCGR1A FCGR1BP FCHSD2 FCN1 FCN2 FGF3 FGFBP1 FGR
FHIP1B FKBP1B FN1 FNDC8 FSIP2 FXYD4 GADD45B GAL GAL3ST2 GALC GALNT10 GATM GBE1 GCA GCHFR GCLC GCNT2 GDA GEM GHDC GIMAP1 GJA1 GJA5 GJB3 GML
GNG11 GP6 GPC1 GPNMB GPR132 GPR160 GPR68 GPR84 GPX3 GSDMC GSDMD GSTA1 GSTA2 GSTA3 GSTA5 GUCA2A GUCA2B GZMM H2BC1 HCAR2 HCAR3 HECTD2 HEPHL1 HID1 HLA-DQA1
HLA-DQA2 HNMT HOXA7 HP HPR HS6ST3 HSD11B1 HSD17B2 HSDL1 HSPA12B HTR7 IFIT1 IFIT1B IFNLR1 IGFBP5 IGFBP7 IL10 IL12RB2 IL13RA1 IL15 IL18 IL1A IL1R2 IL2RA IL36G
IL36R IL6ST IL7R ILDR1 INPP1 INSL5 IP6K3 IPCEF1 IPO4 IRAG1 IRF5 IRF8 ISG15 ITGA2 ITGA3 ITGB5 KBTBD7 KCNK5 KCNMB3 KCTD17 KHDRBS2 KLF4 KLK1 KNG1 KRT222
KRT71 KRTAP3-3 KRTCAP3 LALBA LAPTM4B LBP LDHB LDLRAP1 LEKR1 LGMN LHFPL2 LIN28A LMO1 LONRF3 LPCAT1 LPL LRG1 LRP1 LRP11 LRP2BP LTC4S LTF LY6G5B LY75 LY75-CD302
LYL1 LYPD6B LYST LYZ MACROH2A2 MAGEB5 MAMDC2 MAN1C1 MAPK13 MARVELD2 MBD6 MBL2 MBOAT2 MC5R MCEMP1 MCM9 MEGF9 MGAM MGARP MGST1 MLF1 MMP12 MMP13 MMP25 MNDA
MPEG1 MPND MPO MPPE1 MRC1 MREG MRGPRX2 MRGPRX3 MRPS14 MS4A4A MS4A4E MS4A6A MS4A6E MS4A7 MSR1 MTUS1 MUC6 MXI1 MYCT1 MYO7A NANP NCAM1 NEB NEUROG2 NF1
NGFR NLRP6 NOL4L NR2F2 NRP2 NRXN1 OASL OLFML2B OLR1 ONECUT1 OPN1LW OPN1MW OPN1MW2 OPN1MW3 OR10A6 OR10AG1 OR11G2 OR13A1 OR2AG1 OR2AG2 OR2B2 OR2M2 OR2M3 OR2M5 OR2M7
OR2W1 OR2Y1 OR2Z1 OR4C11 OR4D1 OR4D10 OR4D2 OR4F15 OR52B4 OR52E4 OR52E6 OR52E8 OR56A3 OR56B1 OR5B21 OR5K1 OR5K2 OR5K4 OR5M9 OR5T2 OR6C1 OR7C1 OR7C2 OR7G3 OR8K3
OTOL1 P2RY6 P3H4 PAPPA PAQR3 PCOLCE2 PDE11A PDE7B PDE8A PEG10 PFKM PGLYRP1 PHF11 PHLDA2 PHYH PI16 PIGZ PIK3C2A PIK3R5 PKDREJ PLA2G1B PLD1 PLD4 PLIN5 PNMA1
POLG PPARD PPEF2 PPP1R3B PPP2R3A PPP3R2 PRAM1 PRG3 PRICKLE2 PROCR PROM1 PRR9 PRRT4 PRSS1 PRSS12 PRSS2 PRSS22 PRSS3 PRSS3P2 PRSS57 PRTN3 PSAP PSG1 PSG3 PSG4
PSG6 PSG7 PSG8 PSG9 PTGR1 PTGS1 PTPRS PUS7L PXYLP1 PYHIN1 QKI QTRT2 RAB26 RAB34 RANBP17 RANGRF RAPGEF5 RASGRP2 RCAN2 RDH12 RDH16 RGCC RHAG RHOU RNASE12
RORC RPL7 RSL24D1 RSPH4A RTKN2 RTN2 RUBCNL RYK S100A1 S100Z SCD SCN1B SCN4A SCPEP1 SCRG1 SELL SERPINB10 SGSH SHC3 SHTN1 SIGLEC10 SIGLEC11 SIGLEC16 SIRPB1 SIRPG
SLA2 SLAMF7 SLC12A9 SLC17A3 SLC18A2 SLC22A10 SLC22A15 SLC22A25 SLC22A4 SLC22A9 SLC25A37 SLC26A3 SLC27A2 SLC28A2 SLC37A2 SLC38A5 SLC40A1 SLC4A7 SLC50A1 SLC6A15 SLC7A11 SLC7A2 SLC7A7 SLC9A9 SLCO2B1
SLCO4C1 SLFN12 SLFN12L SLIT2 SMPDL3A SMS SNX8 SP110 SP140 SP140L SPACA9 SPINK4 SPOCK2 SPOCK3 SRGAP2 ST18 ST6GAL1 ST8SIA6 STAT2 STK26 STOM STON2 STYXL1 SULT2A1 SUSD2
SVIP SYCP1 SYDE2 SYNE1 SYNGR1 SYNPO2 TAAR1 TAAR5 TAAR8 TAGAP TAS1R1 TBC1D2 TBC1D24 TFEC TGFBI THBD TIE1 TIFAB TIGD5 TLE1 TLR1 TLR6 TLR8 TMC7 TMCO2
TMEM102 TMEM106A TMEM117 TMEM125 TMEM217 TMEM217B TMEM267 TNFRSF8 TNFSF13B TPST1 TREM2 TREML1 TRPC6 TRPM6 TRPV5 TSLP TSPAN11 TSPAN13 TSPAN17 TSPAN32 TTC9 TTL TUFT1 UBAC2 UBLCP1
UGT2B10 UGT2B11 UGT2B15 UGT2B17 UGT2B28 UGT2B4 UGT2B7 UNC93B1 UNCX VAV3 VCAM1 VCAN VSIR VSTM2B WASF1 XYLT1 YAE1 ZC3H8 ZDHHC14 ZDHHC15 ZFP57 ZNF112 ZNF276 ZNF326 ZNF419
ZNF773 ZNF880 ZP3 ZSCAN5A ZSCAN5B ZSCAN5C ZSCAN5DP

Study: PMC7481169
